Disease: spondyloepiphyseal dysplasia Stanescu type
Species: Xenopus tropicalis
Database: Alliance of Genome Resources disease annotations
Description: A spondyloepiphyseal dysplasia characterized by accumulation of glycoprotein in chondrocytes, progressive joint contracture with premature degenerative joint disease, generalized platyspondyly, hypoplastic pelvis, epiphyseal flattening with metaphyseal splaying of the long bones, and enlarged phalangeal epimetaphyses of the hands that has material basis in heterozygous mutation in COL2A1 on chromosome 12q13.11.
Identifier: DOID:0112281
Synonyms: SED, Stanescu type; SEDSTN; Stanescu type of spondyloepiphyseal dysplasia
Parent terms: is a autosomal dominant disease; is a spondyloepiphyseal dysplasia
Evidence codes: IEA electronic annotation

Associated genes (1):
- col2a1 (collagen, type II, alpha 1): implicated via orthology, IEA based on COL2A1 (Hsa)
